Organism: Arabidopsis thaliana
Source: Gene Ontology annotations
Aspect: molecular function
Evidence codes: EXP inferred from experiment; IBA biological aspect of ancestor; IDA direct assay; IEA electronic annotation; ISS sequence or structural similarity

Genes annotated directly (10):
- AT3G09960 (Calcineurin-like metallo-phosphoesterase superfamily protein): enables, IEA; ISS; IBA
- AT3G09970 (Calcineurin-like metallo-phosphoesterase superfamily protein): enables, IDA PMID:26742850; EXP PMID:29615518; IEA; IBA
- AT3G62010 (metal ion-binding protein): enables, IBA
- CDC25: enables, EXP PMID:15329414; IDA PMID:15336525; IEA; IBA
- EYA (eyes absent-like protein): enables, EXP PMID:18759246; IEA; IBA
- PAS2 (Protein-tyrosine phosphatase-like, PTPLA): enables, ISS PMID:12472687
- PEN2: enables, IDA PMID:21864294; IEA
- PEN3: enables, IEA; ISS
- PTEN1: enables, IDA PMID:12368500; IEA; IBA
- PTP1: enables, IDA PMID:9596642; IEA

Genes annotated directly: enables, IEA (11):
- PHS1
- AT3G09100 (mRNA capping enzyme family protein)
- AT5G28210 (mRNA capping enzyme family protein)
- MKP1
- DSPTP1
- AT5G56610 (Phosphotyrosine protein phosphatases superfamily protein)
- AT5G01290 (mRNA capping enzyme family protein)
- MKP2
- AT2G35680 (Phosphotyrosine protein phosphatases superfamily protein)
- IBR5 (indole-3-butyric acid response 5)
- AT3G44620

GO term: protein tyrosine phosphatase activity
Catalysis of the reaction: protein tyrosine phosphate + H2O = protein tyrosine + phosphate.
Identifier: GO:0004725
Parent terms: is a phosphoprotein phosphatase activity
Child terms with annotated genes: protein tyrosine phosphatase activity, metal-dependent (1); MAP kinase tyrosine phosphatase activity (3)
